GO0070469 respiratory chain
Homo sapiens, miEAA, miRWalk GO mature

microRNAs (13):
hsa-miR-99a-5p hsa-miR-361-5p hsa-miR-106b-5p hsa-miR-93-3p hsa-miR-484 hsa-miR-148a-3p hsa-miR-339-5p hsa-miR-16-5p hsa-miR-615-3p hsa-miR-106b-3p hsa-miR-320c hsa-miR-130b-3p hsa-miR-221-3p
